# salivary gland morphogenesis

Organism: Rattus norvegicus
Source: Gene Ontology annotations
Aspect: biological process
Evidence codes: IEA electronic annotation; ISO sequence orthology; ISS sequence or structural similarity

The process in which the anatomical structures of the salivary gland are generated and organized.

Genes annotated directly (3):
- Tgfb2 (transforming growth factor, beta 2): involved in, ISO
- Tgfb1 (transforming growth factor, beta 1): involved in, ISS; IEA; ISO
- Tgfb3 (transforming growth factor, beta 3): involved in, ISS; ISO

Genes annotated directly: acts upstream of or within, ISO (8):
Bmp7 Ctnnd1 Egfr Fgf10 Fgfr1 Pax6 Polb Twsg1

Further genes annotated to more specific terms (24):
- Cdc42 (cell division cycle 42)
- Cdh1 (cadherin 1)
- Dag1 (dystroglycan 1)
- Eda (ectodysplasin-A)
- Edar (ectodysplasin-A receptor)
- Esrp1 (epithelial splicing regulatory protein 1)
- Esrp2 (epithelial splicing regulatory protein 2)
- Fgf7 (fibroblast growth factor 7)
- Fgf8 (fibroblast growth factor 8)
- Fgfr2 (fibroblast growth factor receptor 2)
- Il6 (interleukin 6)
- Lama1 (laminin subunit alpha 1)
- Lama5 (laminin subunit alpha 5)
- Nfib (nuclear factor I/B)
- Nkx3-1 (NK3 homeobox 1)
- Nrp1 (neuropilin 1)
- Pdgfb (platelet derived growth factor subunit B)
- Plxna1 (plexin A1)
- Plxnd1 (plexin D1)
- Sema3a (semaphorin 3A)
- Sema3c (semaphorin 3C)
- Shh (sonic hedgehog signaling molecule)
- Tgm2 (transglutaminase 2)
- Tnf (tumor necrosis factor)

Identifier: GO:0007435
Parent terms: is a gland morphogenesis; part of salivary gland development
Child terms with annotated genes: branching involved in salivary gland morphogenesis (20); submandibular salivary gland formation (2); salivary gland cavitation (6); epithelial cell proliferation involved in salivary gland morphogenesis (7)
